Organism: Mus musculus
Source: miEAA, GO Annotations indirect mature

microRNAs (4):
- mmu-miR-3097-3p
- mmu-miR-329-3p
- mmu-miR-362-3p
- mmu-miR-717

microRNA set: metal cation:proton antiporter activity (GO:0051139)
